Notch Signaling Pathway(Homo sapiens)
Homo sapiens, Harmonizome dataset WikiPathways Pathways 2014

Link: http://www.wikipathways.org/instance/WP61_r78592
Set type: pathway

Genes (80):
ADAM17, AKT1, APH1A, APH1B, CCND1, CDKN1A, CIRSR, CREBBP, CTBP1, CTBP2, CUL1, DLL1, DLL3, DLL4, DTX1, DTX2, DTX3, DTX3L, DTX4, DVL1, DVL2, DVL3, EP300, FBXW7, FHL1,
GATA3, GSK3B, HDAC1, HDAC2, HES1, HES5, HES6, HEY1, HEY2, HIF1A, INPP5K, ITCH, JAG1, JAG2, JAK2, KAT2A, KAT2B, KCNJ5, LCK, LFNG, MAGEA1, MAML1, MAML2, MAML3, MAPT,
MFNG, MYC, NCOR1, NCOR2, NCSTN, NFKB1, NOTCH1, NOTCH2, NOTCH3, NOTCH4, NUMB, NUMBL, PIK3R1, PIK3R2, PSEN1, PSEN2, PSENEN, PTCRA, RBPJ, RBPJL, RFNG, RING1, SAP30, SKP1, SNW1,
SPEN, SRC, STAT3, TLE1, TNF
